microRNA set: positive regulation of intracellular protein transport
Species: Homo sapiens
Database: miEAA, miRPathDB GO Biological process mature

microRNAs (27):
- hsa-miR-125a-5p
- hsa-miR-125b-1-3p
- hsa-miR-126-3p
- hsa-miR-130a-3p
- hsa-miR-143-3p
- hsa-miR-155-3p
- hsa-miR-155-5p
- hsa-miR-196b-5p
- hsa-miR-199a-5p
- hsa-miR-200a-3p
- hsa-miR-200c-5p
- hsa-miR-203a-3p
- hsa-miR-223-3p
- hsa-miR-27a-3p
- hsa-miR-29a-3p
- hsa-miR-29b-3p
- hsa-miR-301b-3p
- hsa-miR-324-5p
- hsa-miR-4295
- hsa-miR-454-3p
- hsa-miR-4761-3p
- hsa-miR-484
- hsa-miR-550a-3p
- hsa-miR-668-3p
- hsa-miR-744-5p
- hsa-miR-877-3p
- hsa-miR-9-5p
